regulation of protein kinase activity (GO:0045859)
Homo sapiens, miEAA, GO Annotations indirect mature

microRNAs (171):
hsa-let-7b-5p hsa-miR-100-5p hsa-miR-103a-3p hsa-miR-1200 hsa-miR-1225-3p hsa-miR-122b-5p hsa-miR-1233-3p hsa-miR-1249-5p hsa-miR-1252-5p hsa-miR-1273h-5p hsa-miR-1288-5p hsa-miR-1289 hsa-miR-1296-3p hsa-miR-132-3p hsa-miR-1321 hsa-miR-141-5p hsa-miR-142-3p hsa-miR-144-3p hsa-miR-145-3p hsa-miR-147a hsa-miR-149-3p hsa-miR-15a-5p hsa-miR-16-5p hsa-miR-1827 hsa-miR-185-5p
hsa-miR-186-3p hsa-miR-18a-3p hsa-miR-1910-3p hsa-miR-1913 hsa-miR-192-5p hsa-miR-193b-3p hsa-miR-197-3p hsa-miR-206 hsa-miR-215-5p hsa-miR-223-3p hsa-miR-2467-5p hsa-miR-26a-5p hsa-miR-26b-5p hsa-miR-27a-3p hsa-miR-27b-3p hsa-miR-298 hsa-miR-30b-3p hsa-miR-30c-5p hsa-miR-3150b-3p hsa-miR-3188 hsa-miR-3192-5p hsa-miR-3198 hsa-miR-320a-3p hsa-miR-324-3p hsa-miR-328-3p
hsa-miR-335-5p hsa-miR-34b-3p hsa-miR-3611 hsa-miR-3612 hsa-miR-3613-3p hsa-miR-3614-5p hsa-miR-3664-3p hsa-miR-3689a-3p hsa-miR-3689b-3p hsa-miR-3689c hsa-miR-3689d hsa-miR-377-3p hsa-miR-377-5p hsa-miR-378a-3p hsa-miR-3911 hsa-miR-3929 hsa-miR-3975 hsa-miR-423-5p hsa-miR-4255 hsa-miR-4269 hsa-miR-4276 hsa-miR-4277 hsa-miR-4294 hsa-miR-4307 hsa-miR-4309
hsa-miR-4324 hsa-miR-4330 hsa-miR-4438 hsa-miR-4447 hsa-miR-4472 hsa-miR-4478 hsa-miR-4493 hsa-miR-4497 hsa-miR-449b-3p hsa-miR-4510 hsa-miR-455-3p hsa-miR-4649-3p hsa-miR-4653-3p hsa-miR-4669 hsa-miR-4689 hsa-miR-4691-3p hsa-miR-4696 hsa-miR-4719 hsa-miR-4722-5p hsa-miR-4728-5p hsa-miR-4733-5p hsa-miR-4739 hsa-miR-4756-5p hsa-miR-4768-3p hsa-miR-4779
hsa-miR-4784 hsa-miR-4789-3p hsa-miR-4795-5p hsa-miR-484 hsa-miR-485-5p hsa-miR-490-3p hsa-miR-5000-5p hsa-miR-5007-5p hsa-miR-5100 hsa-miR-5190 hsa-miR-544b hsa-miR-5582-5p hsa-miR-5584-5p hsa-miR-579-3p hsa-miR-584-3p hsa-miR-605-3p hsa-miR-6086 hsa-miR-6126 hsa-miR-6127 hsa-miR-6129 hsa-miR-6130 hsa-miR-6133 hsa-miR-6134 hsa-miR-644a hsa-miR-6499-3p
hsa-miR-650 hsa-miR-6500-3p hsa-miR-6511a-5p hsa-miR-6516-5p hsa-miR-664b-3p hsa-miR-665 hsa-miR-6715b-5p hsa-miR-6750-5p hsa-miR-6751-5p hsa-miR-6752-5p hsa-miR-6768-5p hsa-miR-6779-5p hsa-miR-6780a-5p hsa-miR-6785-5p hsa-miR-6797-5p hsa-miR-6799-5p hsa-miR-6803-5p hsa-miR-6807-5p hsa-miR-6808-5p hsa-miR-6818-5p hsa-miR-6822-5p hsa-miR-6835-5p hsa-miR-6842-5p hsa-miR-6851-5p hsa-miR-6854-5p
hsa-miR-6858-5p hsa-miR-6880-5p hsa-miR-6883-5p hsa-miR-6884-5p hsa-miR-6893-5p hsa-miR-7106-5p hsa-miR-7110-5p hsa-miR-7160-5p hsa-miR-744-5p hsa-miR-765 hsa-miR-7847-3p hsa-miR-7851-3p hsa-miR-8078 hsa-miR-8485 hsa-miR-877-3p hsa-miR-9-5p hsa-miR-922 hsa-miR-93-3p hsa-miR-940 hsa-miR-9500 hsa-miR-96-5p
